Organism: Homo sapiens
Source: Enrichr library Jensen COMPARTMENTS
Set type: proteins located in a subcellular compartment
Resource: http://compartments.jensenlab.org/

Genes (47):
- AFTPH (aftiphilin)
- AP1G2 (adaptor related protein complex 1 subunit gamma 2)
- AP1S1 (adaptor related protein complex 1 subunit sigma 1)
- AP2A1 (adaptor related protein complex 2 subunit alpha 1)
- ARCN1 (archain 1 coat protein complex I subunit delta)
- CFTR (CF transmembrane conductance regulator)
- CLTA (clathrin light chain A)
- CLTB (clathrin light chain B)
- CLTC (clathrin heavy chain)
- CLTCL1 (clathrin heavy chain like 1)
- CNGA2 (cyclic nucleotide gated channel subunit alpha 2)
- CNGA4 (cyclic nucleotide gated channel subunit alpha 4)
- CNGB1 (cyclic nucleotide gated channel subunit beta 1)
- COPA (coat protein complex I subunit alpha)
- COPB1 (coat protein complex I subunit beta 1)
- COPB2 (coat protein complex I subunit beta 2)
- COPE (coat protein complex I subunit epsilon)
- COPG1 (coat protein complex I subunit gamma 1)
- COPG2 (coat protein complex I subunit gamma 2)
- COPZ1 (coat protein complex I subunit zeta 1)
- COPZ2 (coat protein complex I subunit zeta 2)
- CSPG5 (chondroitin sulfate proteoglycan 5)
- DIPK2A (divergent protein kinase domain 2A)
- GJA1 (gap junction protein alpha 1)
- GOPC (golgi associated PDZ and coiled-coil motif containing)
- GPHRB (golgi pH regulator B)
- HM13 (histocompatibility minor 13)
- KDELR1 (KDEL endoplasmic reticulum protein retention receptor 1)
- NCALD (neurocalcin delta)
- NRGN (neurogranin)
- PI4KA (phosphatidylinositol 4-kinase alpha)
- PKD1 (polycystin 1, transient receptor potential channel interacting)
- RASSF9 (Ras association domain family member 9)
- RHO (rhodopsin)
- RHOQ (ras homolog family member Q)
- SCYL1 (SCY1 like pseudokinase 1)
- SLC18A3 (solute carrier family 18 member A3)
- SPPL2A (signal peptide peptidase like 2A)
- SPPL2C (signal peptide peptidase like 2C)
- SPPL3 (signal peptide peptidase like 3)
- SYNRG (synergin gamma)
- TMED2 (transmembrane p24 trafficking protein 2)
- TMED3 (transmembrane p24 trafficking protein 3)
- TMED7 (transmembrane p24 trafficking protein 7)
- VMA12 (vacuolar ATPase assembly factor VMA12)
- ZDHHC13 (zDHHC palmitoyltransferase 13)
- ZDHHC17 (zDHHC palmitoyltransferase 17)

Set: Golgi-associated vesicle membrane
